# PMC3147552__F8

Organism: Homo sapiens
Source: Harmonizome dataset PFOCR Pathway Figure Associations 2024
Set type: pathway
Association: protein-pathway associations extracted from figures in published literature
Measurement: association by literature curation

Schematic overview of IDO induction by H (Pathway Figure Optical Character Recognition, )

Genes (8):
- IRF3 (interferon regulatory factor 3)
- IRF9 (interferon regulatory factor 9)
- JAK1 (Janus kinase 1)
- MYD88 (MYD88 innate immune signal transduction adaptor)
- STAT1 (signal transducer and activator of transcription 1)
- STAT2 (signal transducer and activator of transcription 2)
- TLR4 (toll like receptor 4)
- TYK2 (tyrosine kinase 2)

Study: PMC3147552
Link: https://pfocr.wikipathways.org/figures/PMC3147552__F8.html
